# negative regulation of CD4-positive, alpha-beta T cell differentiation

Organism: Sus scrofa
Source: Gene Ontology annotations
Aspect: biological process
Evidence codes: IEA electronic annotation

Any process that stops, prevents, or reduces the frequency, rate, or extent of CD4-positive, alpha-beta T cell differentiation.

Genes annotated directly (2):
- CBFB (core-binding factor subunit beta): involved in, IEA
- RUNX3 (RUNX family transcription factor 3): involved in, IEA

Further genes annotated to more specific terms (12):
- ASCL2 (achaete-scute family bHLH transcription factor 2)
- TBX21 (T-box transcription factor 21)
- RC3H1 (ring finger and CCCH-type domains 1)
- IL2 (interleukin 2)
- ANXA1 (annexin A1)
- FOXP3 (forkhead box P3)
- CD69 (CD69 molecule)
- SMAD7 (SMAD family member 7)
- STAT5A (signal transducer and activator of transcription 5A)
- RC3H2 (ring finger and CCCH-type domains 2)
- JAK3 (Janus kinase 3)
- LOXL3 (lysyl oxidase like 3)

Identifier: GO:0043371
Synonyms: down regulation of CD4-positive, alpha beta T cell differentiation; down-regulation of CD4-positive, alpha beta T cell differentiation; downregulation of CD4-positive, alpha beta T cell differentiation; negative regulation of CD4-positive T-cell differentiation; negative regulation of CD4-positive T-lymphocyte differentiation; negative regulation of CD4-positive, alpha beta T lymphocyte differentiation
Parent terms: is a regulation of CD4-positive, alpha-beta T cell differentiation; is a negative regulation of alpha-beta T cell differentiation; is a negative regulation of CD4-positive, alpha-beta T cell activation
Regulates: negatively regulates CD4-positive, alpha-beta T cell differentiation
Child terms with annotated genes: negative regulation of T-helper cell differentiation (12)
